GO term: external side of plasma membrane
Species: Caenorhabditis elegans
Database: Gene Ontology annotations
Description: The leaflet of the plasma membrane that faces the extracellular side of the cell, including any protein embedded in, attached to, or peripherally associated with it.
Identifier: GO:0009897
Synonyms: external leaflet of plasma membrane; outer surface of cytoplasmic membrane
Parent terms: is a side of membrane; part of plasma membrane; part of cell surface
Child terms with annotated genes: external side of apical plasma membrane (2)
Aspect: cellular component
Evidence codes: IBA biological aspect of ancestor

Genes annotated directly: is active in, IBA (23):
adah-1, clec-1, clec-149, clec-150, clec-184, clec-196, clec-199, clec-202, clec-204, clec-219, clec-224, clec-266, clec-45, clec-47, clec-86, clec-87, clec-88, clec-91, F52E1.2, gfrl-1, T14B4.3, vha-20, Y38H6C.8

Further genes annotated to more specific terms (2):
asp-1, let-653
